GOMF_INTRACILIARY_TRANSPORT_PARTICLE_B_BINDING
Homo sapiens, MSigDB 2026.2.Hs, GO molecular function

intraciliary transport particle B binding

Exact source: GO:0120170

Members (6):
- KATNIP (katanin interacting protein)
- IFT56 (intraflagellar transport 56)
- IFT70B (intraflagellar transport 70B)
- KIFAP3 (kinesin associated protein 3)
- KIF3B (kinesin family member 3B)
- IFT70A (intraflagellar transport 70A)
